GO term: cellular response to ionomycin
Species: Bos taurus
Database: Gene Ontology annotations
Description: Any process that results in a change in state or activity of a cell (in terms of movement, secretion, enzyme production, gene expression, etc.) as a result of an ionomycin stimulus.
Identifier: GO:1904637
Parent terms: is a cellular response to ether; is a cellular response to fatty acid; is a response to ionomycin
Aspect: biological process
Evidence codes: IEA electronic annotation; ISS sequence or structural similarity

Genes annotated directly (1):
- ZC3H12A (zinc finger CCCH-type containing 12A): involved in, ISS; IEA
